Organism: Homo sapiens
Source: Harmonizome dataset Pathway Commons Protein-Protein Interactions
Set type: interacting protein
Association: protein-protein associations from low-throughput or high-throughput protein-protein interaction data
Measurement: association by data aggregation

Genes (5):
CDK4, ZDHHC17, TRIM29, ELAVL1, KDM5B

Gene list: SHOX2
short stature homeobox 2. This gene is a member of the homeobox family of genes that encode proteins containing a 60-amino acid residue motif that represents a DNA binding domain. Homeobox genes have been characterized extensively as transcriptional regulators involved in pattern formation in both invertebrate and vertebrate species. Several human genetic disorders are caused by aberrations in human homeobox genes. This locus represents a pseudoautosomal homeobox gene that is thought to be responsible for idiopathic short stature, and it is implicated in the short stature phenotype of Turner syndrome patients. This gene is considered to be a candidate gene for Cornelia de Lange syndrome. Alternative splicing results in multiple transcript variants. [provided by RefSeq, Jul 2009] (NCBI Entrez Gene Database, 6474)
Link: http://www.ncbi.nlm.nih.gov/gene/6474
